Organism: Mus musculus
Source: CellMarker 2.0
Tissue: Ventral posterior hypothalamus (VPH)
Condition: normal

Marker genes (1):
- Mrc1 (mannose receptor, C type 1): experiment (PMID 33119507)

Cell type: Macrophage, Ventral posterior hypothalamus (VPH)
Cell Ontology: CL:0000235
Papers: Cellular taxonomy and spatial organization of the murine ventral posterior hypothalamus. eLife 2020 (PMID 33119507)
